Organism: Macaca mulatta
Source: Gene Ontology annotations
Aspect: biological process
Evidence codes: IBA biological aspect of ancestor; IEA electronic annotation

Genes annotated directly (2):
- MRAP (melanocortin 2 receptor accessory protein): involved in, IBA
- RACK1 (receptor for activated C kinase 1): involved in, IEA

Further genes annotated to more specific terms (11):
- CRTC3 (CREB regulated transcription coactivator 3)
- PDE4D (phosphodiesterase 4D)
- AGRP (agouti related neuropeptide)
- NOS1 (nitric oxide synthase 1)
- ATP2B4 (ATPase plasma membrane Ca2+ transporting 4)
- PDE3A (phosphodiesterase 3A)
- APLP1 (amyloid beta precursor like protein 1)
- PDE2A3
- MGRN1 (mahogunin ring finger 1)
- ASIP (agouti signaling protein)
- PDE3B (phosphodiesterase 3B)

GO term: regulation of adenylate cyclase-activating G protein-coupled receptor signaling pathway
Any process that modulates the frequency, rate or extent of an adenylate cyclase-activating G protein-coupled receptor signaling pathway.
Identifier: GO:0106070
Synonyms: regulation of adenylate cyclase-activating G-protein coupled receptor signaling pathway
Parent terms: is a regulation of G protein-coupled receptor signaling pathway
Regulates: regulates adenylate cyclase-activating G protein-coupled receptor signaling pathway
Child terms with annotated genes: positive regulation of adenylate cyclase-activating G protein-coupled receptor signaling pathway (2); negative regulation of adenylate cyclase-activating G protein-coupled receptor signaling pathway (11)
